Phenotype: Abnormal cervical curvature
Species: Homo sapiens
Database: Human Phenotype Ontology gene annotations
Description: The presence of an abnormal curvature of the cervical vertebral column.
Identifier: HP:0005905
Synonyms: Abnormal neck curve
Parent terms: is a Abnormal curvature of the vertebral column; is a Abnormal cervical spine morphology
Child terms with annotated genes: Cervical kyphosis (9)

Genes with this phenotype in their diseases (4):
- CHRNA1 (cholinergic receptor nicotinic alpha 1 subunit): lethal multiple pterygium syndrome (OMIM:253290)
- CHRND (cholinergic receptor nicotinic delta subunit): lethal multiple pterygium syndrome (OMIM:253290)
- CHRNG (cholinergic receptor nicotinic gamma subunit): lethal multiple pterygium syndrome (OMIM:253290)
- FLNB (filamin B): Atelosteogenesis type III (ORPHA:56305, occasional)

Further genes annotated to more specific terms (8):
- ARSL (arylsulfatase L)
- CHST14 (carbohydrate sulfotransferase 14)
- DSE (dermatan sulfate epimerase)
- GZF1 (GDNF inducible zinc finger protein 1)
- HSPG2 (heparan sulfate proteoglycan 2)
- RIPPLY2 (ripply transcriptional repressor 2)
- SLC26A2 (solute carrier family 26 member 2)
- SOX9 (SRY-box transcription factor 9)
